Organism: Homo sapiens
Source: ChEA3, GTEx co-expression library
Content: the 300 genes whose expression follows the factor's most closely across GTEx samples

Co-expressed genes (300):
INSYN2A TUNAR HRH3 DIPK1C HAGHL ASIC1 HS3ST5 NTNG1 KCTD17 GNG7 CORT MC4R CHAT CACNG4 RGS9 GRM3 SYNDIG1L PSD2 TMEFF1 PPP1R1B SLC17A6 RASD2 HCN2 FAM171A1 PCP4
LINC02133 GNAO1 GPR158-AS1 SYT11 SLC24A2 LGI1 KCNJ10 GPRC5B LINC00290 CORO2B METRN AMER2 MEGF10 OMG SPOCK3 HPCA SEPTIN4 LRTM2 GPR88 DYNLL2 KIRREL3 KCNH4 CYP46A1 PDE1B GPR85
LMF1 GDF1 ENKUR MIR9-1HG FEZ1 LDLRAD4 POU3F2 ASPHD1 PLEKHB1 BAALC SCOC QDPR SCD5 NSG2 GRIK4 DNER SPEF1 PPP2R2B OBI1-AS1 MIR9-2HG ADORA1 KLHL32 ARPP19 ST8SIA3 LGI3
GPR37L1 APLP1 ANO3 ANKS1B TTYH1 CTNND2 LRRC4B DPYSL5 PHLPP1 LINC01792 C18orf32 LINC01516 LIX1 LINC02525 YJEFN3 RAB40B EFR3B FBXO2 FAM181B SCN4B RAP1GDS1 TSR2 JAKMIP1 CADM2 CERCAM
TMEM235 RAB11FIP4 LSAMP GABARAPL2 NDRG2 YWHAE LRRN1 C1QTNF4 SLC6A1 GABRG1 GET1 OBSCN-AS1 FGF1 TMEM229A PLPPR1 OPALIN DRD1 POU3F3 TSC22D4 PIANP MMD2 CNDP1 PCDH9 MTURN DCLK2
PAAF1 ENHO PPP3CA ENOPH1 CDH20 HIPK2 PHYHIPL LRRC10B ATP6V0E2 SNN BEX4 OLIG2 CIT LHFPL3 DNM3 TCEAL7 PDE6B DCTN1-AS1 PPP2R2C AASDHPPT SOX2 MAGI2 GRID1 INPP5F MT3
PEA15 CNMD APC2 BTBD17 GAREM2 ATP1B2 GABBR1 TSPAN7 AQP4 GPC5 SCAMP1 MLC1 HDAC11 PTPN5 KIF6 NIPAL3 CPLX1 ETNPPL NIPA1 GPM6B SLC25A23 CRB2 DPYSL2 SALL2 NTM-AS1
FAM219A ATP9A SMIM45 CCDC106 HCRTR2 IGIP CPE LINC00463 LINC01608 TMEM151A NAT14 GAD2 IL17D RIC8B SLC18A3 DLX6 LINC00641 CDH8 CDIP1 C12orf76 PREPL MTSS2 FRMD5 GDF11 SOX8
NACAD SPOCK2 BRINP1 TPPP LINC01166 FAIM2 LINC02072 PDE10A WASF3 LMTK3 TRIM2 KCNIP1 HDHD2 HEPACAM FAM169A PRR18 JAKMIP2 TULP4 LYPD1 SIK3 LANCL1 OLIG1 HACD3 HMGCLL1 NDP
HSPBP1 NPAS3 ZNF428 LRRTM2 SP9 LINC01551 NORAD PHACTR3 PANTR1 MED29 CLIP2 CHST10 PRTFDC1 ABI2 SERINC1 ADCYAP1R1 CRB1 SEZ6 THRA NCAM1 GPR158 OTOF DISP3 PRKACB EXOC1L
RGS8 ARNT2 SMIM13 TERF2IP DNAJC6 NLGN3 VSTM2B MAPK4 ADCY8 NR4A2 LINC01532 CASC2 SHISA7 CAMTA1 TRAM1L1 BCAN ATP1A2 CPT1C PCYT1B LINC01114 TMEM132A MAP6D1 NKAIN4 KIAA0319 GPR27
GSG1L CSMD3 NECAB2 TAC1 FAM237A KCNK10 LINC01122 ASPNAT KIAA0930 RNF220 RFTN2 NXPH1 CNP TMEM158 CSPG5 MRFAP1 HABP4 ITPK1 FAM171B ARL3 CLASP2 AIFM3 ALDOC CTXN1 GFAP

Transcription factor: GBX2 (gastrulation brain homeobox 2)
